# cell-matrix adhesion involved in ameboidal cell migration

Organism: Canis lupus familiaris
Source: Gene Ontology annotations
Aspect: biological process
Evidence codes: IEA electronic annotation

The binding of a cell to the extracellular matrix that contributes to the directed movement of an ameboid cell.

Genes annotated directly (2):
- ITGA4 (integrin subunit alpha 4): involved in, IEA
- ITGB7 (integrin subunit beta 7): involved in, IEA

Identifier: GO:0003366
Parent terms: is a cell-matrix adhesion; part of ameboidal-type cell migration
